Organism: Mus musculus
Source: Mouse Genome Informatics, Mammalian Phenotype annotations of single-gene genotypes

Genes whose perturbation gives this phenotype (2):
- Alx1 (ALX homeobox 1): Alx1<em1Jian>/Alx1<em1Jian> PMID:35127681
- Frem1 (Fras1 related extracellular matrix protein 1): Frem1<bat>/Frem1<bat> PMID:21507892

Phenotype: short philtrum
decreased length of the vertical groove found on the median line of the upper lip
Identifier: MP:0030193
Synonyms: decreased philtral height; decreased philtral length; decreased philtrum height; decreased philtrum length; decreased vertical dimension of the philtrum; reduced philtral height
Parent terms: is a abnormal philtrum morphology
